# LHX5 (LIM homeobox 5)

Organism: Homo sapiens
Source: TFLink, small- and large-scale evidence

Targets (1):
- RBPJL (recombination signal binding protein for immunoglobulin kappa J region like)
